# SHU9119

Organism: Homo sapiens
Source: Probes & Drugs

Targets (4):
- MC1R (melanocortin 1 receptor): partial agonist; biochemical pActivity 9.2; cellular pActivity 9.7
- MC3R (melanocortin 3 receptor): antagonist; biochemical pActivity 9.0; cellular pActivity 7.58
- MC4R (melanocortin 4 receptor): antagonist; biochemical pActivity 9.5; cellular pActivity 7.95
- MC5R (melanocortin 5 receptor): partial agonist; biochemical pActivity 9.0; cellular pActivity 8.63
